# Carotid artery thrombosis

Organism: Mus musculus
Source: miEAA, MNDR precursor

microRNAs (4):
- mmu-mir-298
- mmu-mir-322
- mmu-mir-335
- mmu-mir-503
